# proton-transporting V-type ATPase, V1 domain

Organism: Drosophila melanogaster
Source: Gene Ontology annotations
Aspect: cellular component
Evidence codes: IEA electronic annotation

A protein complex that forms part of a proton-transporting V-type ATPase and catalyzes ATP hydrolysis. The V1 complex consists of: (1) a globular headpiece with three alternating copies of subunits A and B that form a ring, (2) a central rotational stalk composed of single copies of subunits D and F, and (3) a peripheral stalk made of subunits C, E, G and H. Subunits A and B mediate the hydrolysis of ATP at three reaction sites associated with subunit A.

Genes annotated directly: part of, IEA (7):
Vha68-3, Vha55, Vha14-2, Vha14-1, Vha68-1, Vha68-2, Vha44

Further genes annotated to more specific terms (4):
Vha13, Vha36-1, VhaSFD, Vha26

Identifier: GO:0033180
Parent terms: is a proton-transporting two-sector ATPase complex, catalytic domain; part of proton-transporting V-type ATPase complex
Child terms with annotated genes: vacuolar proton-transporting V-type ATPase, V1 domain (10)
